# ICD10:D610

Organism: Homo sapiens
Source: DISEASES (Jensen lab), knowledge channel; confidence from 1 to 5

Genes annotated directly: confidence 5, MedlinePlus | confidence 4, UniProtKB-KW (37):
BRCA1 BRCA2 BRIP1 ERCC4 FANCA FANCB FANCC FANCD2 FANCE FANCF FANCG FANCI FANCL MAD2L2 PALB2 RAD51 RAD51C RFWD3 RPL11 RPL15 RPL26 RPL27 RPL35A RPL5 RPS10
RPS17 RPS19 RPS24 RPS26 RPS27 RPS28 RPS29 RPS7 SLX4 TSR2 UBE2T XRCC2

Genes annotated directly: confidence 4, UniProtKB-KW (4):
HEATR3 RPL18 RPL35 RPS15A

Genes annotated directly: confidence 5, MedlinePlus (7):
- GATA1 (GATA binding protein 1)
- RPS27A (ribosomal protein S27a)
- FANCM (FA complementation group M)
- FAAP100 (FA core complex associated protein 100)
- RPL31 (ribosomal protein L31)
- RPS15 (ribosomal protein S15)
- RPL36 (ribosomal protein L36)
